Gene set: CDH24
Species: Homo sapiens
Database: Harmonizome dataset Pathway Commons Protein-Protein Interactions
Description: cadherin 24, type 2.  (NCBI Entrez Gene Database, 64403)
Link: http://www.ncbi.nlm.nih.gov/gene/64403
Set type: interacting protein
Association: protein-protein associations from low-throughput or high-throughput protein-protein interaction data
Measurement: association by data aggregation

Genes (15):
CTNND2, CTNNB1, CSNK2B, FYN, CSNK2A1, SRC, PTPN1, EGFR, PPP1R16A, CTNND1, ERBB3, ERBB2, CSNK2A2, ERBB4, FER
